Organism: Homo sapiens
Source: Human Phenotype Ontology gene annotations

Genes with this phenotype in their diseases (7):
- GATA1 (GATA binding protein 1): Thrombocytopenia with congenital dyserythropoietic anemia (ORPHA:67044, very frequent)
- UNC13D (unc-13 homolog D): Familial hemophagocytic lymphohistiocytosis (ORPHA:540, very frequent)
- LYST (lysosomal trafficking regulator): Chédiak-Higashi syndrome (ORPHA:167, very frequent)
- CLCN7 (Cl-/H+ antiporter 7): Albers-Schönberg osteopetrosis (ORPHA:53, occasional)
- PRF1 (perforin 1): Familial hemophagocytic lymphohistiocytosis (ORPHA:540, very frequent)
- STXBP2 (syntaxin binding protein 2): Familial hemophagocytic lymphohistiocytosis (ORPHA:540, very frequent)
- STX11 (syntaxin 11): Familial hemophagocytic lymphohistiocytosis (ORPHA:540, very frequent)

Further genes annotated to more specific terms (193):
ABCB7, ACBD6, ACD, ACP5, ADA2, ADH5, AK2, ALPK1, AMN, ANAPC1, APTX, ASXL1, ATR, BACH2, BCOR, BRCA2, BRIP1, CA2, CALR, CASP10, CBL, CD27, CIITA, CLPB, COG6,
COPZ1, COQ2, CTC1, CUBN, CXCR4, DCLRE1B, DDX41, DHFR, DKC1, DNAJC21, DNASE2, DPP9, DUT, EFL1, ELANE, ERCC4, ERCC6L2, EXOC3L2, FAAP100, FANCA, FANCB, FANCC, FANCD2, FANCE, FANCF,
FANCI, FANCL, FARSB, FAS, FASLG, FIP1L1, FLI1, FLT3LG, GALE, GATA2, GBA1, GFI1, GFI1B, GNAS, HAVCR2, HLA-DRB1, HOXA11, HPGD, IFIH1, IFNG, IKZF1, IRF2BP2, ITCH, ITK, ITPR3,
IVD, JAK2, KIT, LBR, LIG4, LMBRD1, LRBA, MAD2L2, MAN2B1, MDM4, MMAA, MMAB, MMADHC, MPIG6B, MPL, MRPS7, MTHFD1, MTRR, MYSM1, NABP1, NAXD, NBEAL2, NBN, NHEJ1, NHP2,
NLRC4, NOP10, NPM1, NRAS, NUMA1, OSTM1, PALB2, PARN, PCCA, PCCB, PDCD1, PGM3, PIGA, PLD4, PML, PRKAR1A, PSKH1, PSMB9, PSTPIP1, PTCRA, PTPRC, RAB27A, RAC2, RAP1B, RARA,
RBSN, RECQL4, RFX5, RFXANK, RFXAP, RNASEH2A, RPA1, RPL17, RPL26, RPS14, RTEL1, RUNX1, SAMD9, SAMD9L, SARS2, SBDS, SCARB2, SF3B1, SH2B3, SH2D1A, SHOC2, SLC19A1, SLC30A7, SLC46A1, SLC7A7,
SLCO2A1, SLX4, SMAD4, SMARCAL1, SP110, SPOUT1, SRC, SRP19, SRP54, SRP72, SRSF2, STAT3, STAT5B, STN1, TALDO1, TBL1XR1, TBXAS1, TCF3, TCIRG1, TCN2, TERC, TERT, TET2, TGFB1, THPO,
TINF2, TLR8, TMEM63B, TNFRSF4, TNFRSF9, TNFSF11, TP53, TYMS, UBE2T, USB1, VPS33A, WAS, WDR19, WRAP53, XIAP, ZBTB16, ZCCHC8, ZNF699

Phenotype: Abnormality of multiple cell lineages in the bone marrow
Identifier: HP:0012145
Parent terms: is a Abnormal bone marrow cell morphology
Child terms with annotated genes: Pancytopenia (143); Megaloblastic bone marrow (4); Bone marrow hypocellularity (75); Myelofibrosis (16); Bone marrow hypercellularity (30)
